Nicotinamide Adenine Dinucleotide Coenzyme Q Reductase Deficiency
Homo sapiens, Harmonizome dataset DisGeNET Gene-Disease Associations

Link: https://www.disgenet.org/browser/0/1/0/C0342776
Set type: disease
Association: gene-disease associations curated from genetic association studies
Measurement: genetic association by data aggregation from genome-wide association and other genetic association studies

Genes (50):
- FOXRED1 (FAD dependent oxidoreductase domain containing 1)
- NDUFB3 (NADH:ubiquinone oxidoreductase subunit B3)
- SNCA (synuclein alpha)
- ACAD9 (acyl-CoA dehydrogenase family member 9)
- NDUFS2 (NADH:ubiquinone oxidoreductase core subunit S2)
- ADI1 (acireductone dioxygenase 1)
- SLC25A10 (solute carrier family 25 member 10)
- MT-ND3 (mitochondrially encoded NADH dehydrogenase 3)
- RARS2 (arginyl-tRNA synthetase 2, mitochondrial)
- PDSS1 (decaprenyl diphosphate synthase subunit 1)
- NDUFAF1 (NADH:ubiquinone oxidoreductase complex assembly factor 1)
- NDUFAF2 (NADH:ubiquinone oxidoreductase complex assembly factor 2)
- POLG (DNA polymerase gamma, catalytic subunit)
- MT-ND1 (mitochondrially encoded NADH dehydrogenase 1)
- NDUFV1 (NADH:ubiquinone oxidoreductase core subunit V1)
- MT-ND6 (mitochondrially encoded NADH dehydrogenase 6)
- NDUFAF4 (NADH:ubiquinone oxidoreductase complex assembly factor 4)
- GAS1 (growth arrest specific 1)
- NDUFS7 (NADH:ubiquinone oxidoreductase core subunit S7)
- ELAC2 (elaC ribonuclease Z 2)
- NDUFA12 (NADH:ubiquinone oxidoreductase subunit A12)
- NDUFV2 (NADH:ubiquinone oxidoreductase core subunit V2)
- NDUFA2 (NADH:ubiquinone oxidoreductase subunit A2)
- NDUFA9 (NADH:ubiquinone oxidoreductase subunit A9)
- NDUFS1 (NADH:ubiquinone oxidoreductase core subunit S1)
- THEMIS (thymocyte selection associated)
- SLC25A27 (solute carrier family 25 member 27)
- NDUFB11 (NADH:ubiquinone oxidoreductase subunit B11)
- SIRT1 (sirtuin 1)
- SOD2 (superoxide dismutase 2)
- MT-ND5 (mitochondrially encoded NADH dehydrogenase 5)
- NDUFAF3 (NADH:ubiquinone oxidoreductase complex assembly factor 3)
- NDUFB8 (NADH:ubiquinone oxidoreductase subunit B8)
- NDUFS3 (NADH:ubiquinone oxidoreductase core subunit S3)
- NRF1 (nuclear respiratory factor 1)
- NDUFS4 (NADH:ubiquinone oxidoreductase subunit S4)
- NDUFB6 (NADH:ubiquinone oxidoreductase subunit B6)
- NUBPL (NUBP iron-sulfur cluster assembly factor, mitochondrial)
- HIF1A (hypoxia inducible factor 1 subunit alpha)
- NDUFS8 (NADH:ubiquinone oxidoreductase core subunit S8)
- NDUFS6 (NADH:ubiquinone oxidoreductase subunit S6)
- NDUFB9 (NADH:ubiquinone oxidoreductase subunit B9)
- TMEM126B (transmembrane protein 126B)
- NDUFB10 (NADH:ubiquinone oxidoreductase subunit B10)
- NDUFA1 (NADH:ubiquinone oxidoreductase subunit A1)
- NDUFAF6 (NADH:ubiquinone oxidoreductase complex assembly factor 6)
- NDUFA11 (NADH:ubiquinone oxidoreductase subunit A11)
- RPS6KB1 (ribosomal protein S6 kinase B1)
- MTO1 (mitochondrial tRNA translation optimization 1)
- NDUFA10 (NADH:ubiquinone oxidoreductase subunit A10)
